Organism: Caenorhabditis elegans
Source: Gene Ontology annotations
Aspect: molecular function
Evidence codes: IMP mutant phenotype

Genes annotated directly (2):
- mig-32 (Polycomb group RING finger protein 3 homolog mig-32): enables, IMP PMID:19211678
- spat-3 (E3 ubiquitin-protein ligase RING2 homolog spat-3): enables, IMP PMID:19211678

GO term: histone ubiquitin ligase activity
Catalysis of the transfer of ubiquitin to a histone substrate.
Identifier: GO:0140852
Parent terms: is a ubiquitin protein ligase activity; is a histone modifying activity
